Organism: Mus musculus
Source: Alliance of Genome Resources curated wild-type expression
Aspect: anatomical structure
Further genes annotated only to more specific terms: 1147

Genes expressed here (7):
- Col14a1 (collagen, type XIV, alpha 1): (TS20, RNA in situ) PMID:35831953
- Col9a1 (collagen, type IX, alpha 1): (TS20, RNA in situ) PMID:35831953
- Hpgd (hydroxyprostaglandin dehydrogenase 15 (NAD)): (TS20, RNA in situ) PMID:35831953
- Foxc1 (forkhead box C1): (TS20, RNA in situ) PMID:35831953
- Hpca (hippocalcin): (TS20, RNA in situ) PMID:35831953
- Krt7 (keratin 7): (TS20, immunohistochemistry) PMID:26628486; (TS21, immunohistochemistry) PMID:26628486
- Casp3 (caspase 3): (TS20, immunohistochemistry) PMID:26628486; (TS21, immunohistochemistry) PMID:26628486; 1 more

Structure: salivary gland primordium
Identifier: EMAPA:38221
Parent terms: part of exocrine system
Child terms with annotated genes: sublingual gland primordium (76); submandibular gland primordium (1131); salivary gland primordium epithelium (82); salivary gland primordium mesenchyme (4)
